Gene set: infantile onset spinocerebellar ataxia
Species: Homo sapiens
Database: Harmonizome dataset DISEASES Text-mining Gene-Disease Association Evidence Scores
Set type: disease
Association: gene-disease associations from automated text-mining of biomedical literature
Measurement: association by text-mining

Genes (18):
TWNK, SLF2, ATCAY, PDLIM3, POLG, SACS, ACTN2, SPTBN2, SIL1, TTPA, HSPA5, INA, MRE11, LDB3, PAX2, SULT2A1, MGAM, SHBG
